Six1 (sine oculis-related homeobox 1)
Mus musculus, DoRothEA, low-confidence levels D and E

Confidence scale: A (highest, curated) to E (lowest, predicted from motifs or co-expression)

Confidence E, negative mode of regulation (1):
- Cdh1 (cadherin 1)

Confidence E, positive mode of regulation (798):
Tet1, Sfswap, Tbl1xr1, Uqcc6, Pi4k2a, Acsbg2, Rspo3, Scaf8, Pkdcc, Tmc2, Klf7, Ehd3, Sema6d, Slc30a9, Etv4, Txlnb, Angpt4, Zfy2, Anxa11, Abcb4, Cyp19a1, Gpc3, Tmem200b, Pld1, Nop9,
Gnal, Rab27b, Ppp2cb, Eml2, Pls3, Dcaf1, Taar1, Gpd1, Trappc3l, Tmem200a, Kdm2a, Snai2, Ak5, Carf, Or5h22, Wdr25, Avp, Gramd4, Ets2, Il13ra1, Lrrc49, Pigw, Gns, Tubgcp5, Sik3,
Sh3bgrl, Lrrc36, Igf1r, Cct8l1, Ifitm3, Or10z1, Elovl6, Trappc9, Hdac7, Slitrk5, Kansl1l, Zfp106, Slco1a4, Ids, Nfatc2, Ufsp2, Efcab5, Or51d1, Plxdc1, Acvr1, Foxn1, S100a5, Glis1, Zfp953, Cyp20a1,
Bach1, Pja2, Traf7, Lcp1, Ccr9, Cacnb1, Aldh1a1, Mov10l1, Igsf9, Alg5, Tbrg4, Snx30, Alpl, Ppp1r1a, Spire2, Plac8, Izumo3, Wdr93, Csnk1a1, Ifna7, Six2, Slc25a53, Akirin2, Hibch, Fam177a,
Gcnt1, Kif21a, Trappc12, Ddx23, Rab34, Eya1, Cpsf4, Glg1, Lmod2, Rnd2, Ess2, Map3k8, Chrng, Crisp3, Arhgap24, Gen1, Or2t48, Kcnmb2, Fbln1, Col13a1, Ttpal, Samd3, Ccdc102a, Nid2, Slc18b1,
Mapk8ip3, Slco1a5, Ifitm6, Or8b12b, Ifna12, Bok, Vegfd, Srebf1, Med24, Ptpn1, Dema1, Dmbt1, Ovol3, Slc5a9, Cops4, Slu7, Cacna1e, Poldip2, Pde6h, Ifna1, Or2t49, Plin1, Ephx1, Zfp595, Klhl31,
Rbp4, Rasal3, Cav2, Add2, Mcrs1, Ociad1, Sphk1, Nsd2, Slco1a6, Vwa3b, Zfp423, G6pd2, Emb, Szt2, Pde4a, Ccn4, Sox2, Baalc, Myog, Coq5, Adh6b, Dicer1, Fat3, Tanc1, Arhgap31,
Or6c75, Cebpa, Fam170b, Dscc1, Fam13a, Pak4, Mfap5, Aif1, Arhgef10, Dio3, Snx1, Snip1, Ctnna3, Chn1, Pip4p2, Mmp23, Wwc2, Rbfox2, Ulk2, Naga, Lzts2, Prlr, Ifitm1, Wdr91, Tmem45a,
Sgcg, Gclc, Pgcka1, Adra2a, Vps50, Ptk2, Gin1, Ckmt1, Efhb, Stum, Hoxa10, Clstn3, Rrh, Cimip2c, Pkig, P2ry12, Ifitm7, Rad23b, Map3k11, Lef1, Tnfrsf11a, Gtpbp2, Angptl2, Slc5a12, Usp49,
Ackr1, Strc, Kidins220, Defb15, Mkrn2os, Nedd4l, Ccdc171, Actl10, Fnip2, Tmprss4, Adamts3, Upk1b, Cblb, Alpk2, Prkar1a, Txnrd2, Tnc, Asb14, Tox4, Adap2, Fam135b, Tbc1d5, Cnmd, Tmem200c, Vegfc,
Dym, Usp3, Yy1, Gxylt2, Neto1, Eps8l2, Ccdc82, Zfp142, Tedc1, G6pdx, Nr1i2, Syt14, Tmem156, Tg, Mvk, Pja1, Larp4, Tmem45a2, Gsdme, Col2a1, Birc3, Acsm3, Gse1, Myh13, Plxnb1,
Angel2, Kcna2, Pkp1, Akain1, Ubash3b, Hspb7, Lgals7, Palld, Aplp2, Or2t46, Pcdh9, Slc46a2, Fnbp1l, Aldh1l2, Or5h26, Pygl, Cdkal1, Scnn1a, Upp2, Foxd2, Or2t47, Crk, Tipin, Ifi44l, Ppfia4,
Kdm6a, Or5h17, Ank2, Grm4, Hapln2, Mroh7, Ift122, Fscn2, H2-Ab1, Eppk1, Bsnd, Amph, Nrip1, Umad1, Abcd2, Zng1, Gal3st1, Catsperh, Brip1, H3c15, Fryl, Zcchc8, Stk39, Prss16, Cfap44,
Ddx39b, Col25a1, Pfn2, Cad, Syne2, Rgs16, Scn3b, Trim46, Wdr90, Mageb18, Pfkfb1, Shc1, Pkd1l2, Shroom1, Cdh3, Kprp, Eif5a, Zmiz1, Ccdc28b, Htr3a, Mims1, Ddx17, Cep170, Actbl2, Gpt,
Polr3b, Prrx1, Dgkb, Fgfr2, Nckap5l, Btbd10, Rps19bp1, Defb36, Cnot12, Anxa6, Cpe, Defb22, Hhipl1, Fgd3, Tent2, 4930447C04Rik, Tmod3, Cacna1c, Hs6st2, Rexo4, Gpam, Or8b12c, Nrgn, Ssc4d, Eno3,
Snta1, Aldh1a7, Lca5l, Atp2c2, Foxh1, Ggps1, Emc1, Rgs4, Tbc1d31, Hrk, Myof, Dcdc2b, Ikbkg, Man2a1, Chrna9, Zbtb7c, Gli3, Brca1, Dhx36, Cd37, Rassf6, Mkln1, Ccpg1, Sulf1, Scoc,
Gucy1a2, Spaca6, Dalrd3, Septin7, Eif3l, Anapc5, Adam29, Mccc2, Osbpl1a, Ncoa1, Sidt1, Fbxw7, Mid2, Heatr6, Plekhg1, Poglut2, Tmem185a, Snrnp40, Qser1, Frmd4b, Itsn1, Mmab, Tmc1, Mthfd1, Igf2,
Large2, Dock7, 1810010H24Rik, Repin1, Zfhx4, Ddi1, Akt2, Chst13, Cdhr3, R3hdm1, Cd36, Abca2, Ifna2, Fam177a2, Ralgds, Hnrnpd, Sh2d4b, Phactr4, Cyren, Cysltr1, Or11g1, Fn1, Ndufaf3, Ccdc12, Glyat,
Pclaf, Tas2r144, Slc39a12, Gzmc, Cp, Twf2, Itih5, Rps9, Sftpc, Mtss2, Daam2, Cpne4, Nrde2, Fam193b, Larp6, Sfxn4, Tnfrsf4, Ercc2, Zfp738, Loxhd1, Ifna14, Kalrn, Ndn, Or5h25, Slc4a5,
Inhbe, Tpbg, Ifitm2, Il12a, Fgf23, Fsbp, Zfp182, Ido1, Pck1, Fabp12, Ccnh, Metrnl, Atosa, Or5h23, Abcc12, Svopl, Slc25a39, Ifnab, Tnk2, Eif4a2, Ttll12, Mast2, Ercc5, Klb, Mustn1,
Zfy1, Odad1, Klk8, Pnkd, Psen2, Csad, Zfp263, Apip, G0s2, Mical2, Otud5, Eif4e3, Slmap, Suco, Dmrta1, Ptn, Prkg1, Synpr, Tktl1, Pkib, Fto, Adipor1, Txnl4a, Sfrp2, Plekha5,
Bmal1, Rimbp2, Prdm10, Elovl3, Scara5, Rims2, Rai1, Cntn5, Tcim, Chid1, Usp34, Wdr12, Kazn, Havcr2, Ctif, Slc4a4, Gramd1a, Tmem151b, Scg5, Gpx8, Elp3, Wsb2, Ikzf1, Npdc1, Tmem59,
Zcchc2, Anxa8, Scgb1a1, Or2t1, Tmco6, Kcnj16, Kcnh2, Dnajb4, Cpb2, Ccdc180, Ifna15, Rreb1, Ccdc80, Rnf125, Sestd1, Gli2, Rnf212b, Prmt2, Cav1, Ppp1r3b, Kmt5a, Rtn4rl1, Pmf1, Tnnt3, Smap1,
Pgpep1l, Cdc50b, Zeb2, Eva1a, Cacna1s, Ltbp1, Arhgef17, Myoz1, S100a13, Nr2f2, Gzmb, Lingo4, Npat, Cxcr5, Men1, Rtkn2, Hapln1, Aldh3a2, Slc39a14, Mcrip1, Arhgap11a, Scaf11, Trpm1, Fndc11, Adcy5,
Homer2, Nfe2, Xrcc5, Fign, Zfp385a, Pcolce2, En1, Fbn1, Castor1, Pcsk9, St8sia4, Tubgcp4, Mtfr1l, Tnmd, Tmem239, Nrxn1, Homer3, Smurf2, Cdo1, Ackr3, Tmem273, Elf3, Btaf1, Sting1, Ifna6,
Or6c1b, Il2, Med23, St6galnac1, Nts, Il10rb, Sarm1, Cables1, Mmadhc, Aoc3, Tmem63a, Crygs, Ar, Or2t43, Adgrf1, Tfdp2, Ifna16, Krt40, Or5p80, Vamp4, Cars1, Pitx1, Tmem100, Ccl3, Slco1a1,
Ogdh, Nat8l, Cnn1, Aurkb, Syne3, 3425401B19Rik, Rgs2, Grm8, Kctd19, A530016L24Rik, Vtn, S100a1, Cxcl14, Espn, Slc25a44, B3gnt7, Tada2a, Or5p57, Tmx3, Map3k2, Brwd1, Ifna13, Coro6, Ifna5, Depp1,
Hrc, Aspm, Gng2, Armcx4, Or5i1, Ank3, Kazald1, Zfp280d, Smc6, Ebf2, Zfp462, Septin9, Ldlrap1, Mphosph9, Itpr1, Slc36a4, Clvs1, Ifna9, Or6c1, Ifna11, Bivm, Mapk8ip1, Xpc, Fras1, Or5h19,
Ifna4, Ptpa, Atp1a2, Rfc4, Tbx15, Plin4, Phka1, Wfikkn1, Cdkn1a, Exosc8, Cirsr, Ifngr1, Apba2, Or8b12, Rab2b, Rest, Trarg1, Sema3b, Or5h18, Penk, Slc60a1, Six4, Dcn, Spata46, Crisp1,
Lsm1, Rasa1, Morf4l2, Ms4a8a, Spx, Ppp2r2a, Macf1, Cacna1d, Stbd1, Tkt, Pard3b, Prrx2, Tektip1, Mgarp, Ppme1, Eif4e, Gpr149, D7Ertd443e, Vsir, Pcdhb22, Hk1, Cabp1, Scn1a, Mapre2, Prpf3,
Defb34, Pvalb, Spmip6, Rnf19a, C6, Atic, Nbr1, Fcrl2, Spidr, Cyp4f39, Nol11, Slc12a6, Ctnna2, Pmpcb, Ribc1, Or2t29, Brsk2, Atp2b4, Slc14a1, Cnot10, Jmjd8, Plb1, Slc16a3, Rnf44, Zfp457,
Kcna1, Rpn2, Sec24c, Uros, Zfp750, Dpy19l3, Clec3b, Etv6, Aldh6a1, Lvrn, Mcam, Smarca2, Aptx, Parp14, Ammecr1, Atl2, Prkch, Ednra, Ptcd1, Wdr59, Stk33, Lhx8, Pygm
